Organism: Danio rerio
Source: Alliance of Genome Resources disease annotations
Evidence codes: IEA electronic annotation

Associated genes (1):
- spred1 (sprouty related EVH1 domain containing 1): implicated via orthology, IEA based on SPRED1 (Hsa)

Disease: Legius syndrome
A RASopathy characterized by multiple cafe-au-lait macules and possible skin fold freckling without neurofibromas, optic gliomas, or Lisch nodules that has material basis in heterozygous mutation in the SPRED1 gene on chromosome 15q14.
Identifier: DOID:0070484
Synonyms: LGSS; neurofibromatosis type 1-like syndrome; NF1-like syndrome; NFLS; SPRED1-RELATED DISORDER
Parent terms: is a autosomal dominant disease; is a RASopathy; is a Cafe-au-Lait Spots
